# Etomidate

Organism: Homo sapiens
Source: DSigDB
Evidence: PubChem bioassay activity

Targets (6):
- DRD2 (dopamine receptor D2)
- CFTR (CF transmembrane conductance regulator)
- CYP1A2 (cytochrome P450 family 1 subfamily A member 2)
- CYP2C19 (cytochrome P450 family 2 subfamily C member 19): Potency 5.0119 uM
- GPR183 (G protein-coupled receptor 183)
- CYP3A4 (cytochrome P450 family 3 subfamily A member 4): Potency 1.0 uM; Potency 0.7943 uM
